WikiPathways 2018
Organism: Drosophila melanogaster
Source: FlyEnrichr
Each entry lists genes taking part in a curated pathway.

## Homologous Recombination WP1205
Genes: PolD2, okr, tefu, mre11, rad50, spn-A

## Heme Biosynthesis WP269
Genes: FeCH, Uros1, Coprox, Alas, Hmbs, Pbgs, Urod, Ppox

## Equilibrium Signalling Pathway of Differentiated Cells WP3653
Genes: Nup98-96, Stat92E, RpS8, bip1, Adgf-A, Pvr, hh

## Fatty Acid Beta Oxidation 3 WP25
Genes: Mtpalpha, CG9547, Acat1, Mtpbeta, Arc42, Echs1, CG7430

## caz
Genes: B52, mRNA-cap

## Fatty Acid Beta Oxidation 2 WP187
Genes: Mtpalpha, Mtpbeta, Arc42, Echs1, Mcad

## GNBP1
Genes: Tl, DptA, upd3, key

## Pentose Phosphate Pathway WP421
Genes: Taldo, Rpi, Rpe, Zw, Pgls, Pgd

## Mismatch Repair WP1204
Genes: Gnf1, Mlh1, spel1, tos, Msh6

